Organism: Macaca mulatta
Source: Gene Ontology annotations
Aspect: molecular function
Evidence codes: IEA electronic annotation

Genes annotated directly (1):
- TBXA2R: enables, IEA

GO term: thromboxane receptor activity
Combining with a thromboxane (TXA) to initiate a change in cell activity.
Identifier: GO:0004960
Synonyms: TXA receptor activity
Parent terms: is a prostanoid receptor activity
Child terms with annotated genes: thromboxane A2 receptor activity (1)
